MP_ABSENT_CUMULUS_EXPANSION
Mus musculus, MSigDB 2026.2.Mm, Mammalian Phenotype Ontology

complete inability of the cumulus cells to secrete an extensive extracellular matrix required for successful fertilization

Exact source: MP:0009374

Members (5):
Ambp Bmpr1b Ptger2 Ptx3 Tnfaip6
